# VEGFA/NOTCH1/WNT Cross-talk in Blood Vessel Sprouting and Branching in Cancer

Organism: Homo sapiens
Source: Enrichr library Elsevier Pathway Collection
Set type: genes taking part in a curated pathway
Resource: http://www.transgene.ru/disease-pathways/

Genes (38):
HEY1 GSK3B DVL2 FLT1 LRP6 JAG1 WNT7B CTBP1 VEGFA PDPK1 WNT2 AKT1 WNT7A NRARP HEY2 FOXC2 APC FLT4 FOXC1 RBPJ DLL4 CSNK2A1 SIRT1 DVL3 ADAM10
NOTCH1 LRP5 FZD4 AXIN1 ETV6 CTNNB1 DVL1 LEF1 SPRY4 KDR CSNK1A1 FZD5 ADAM17
